Fetal Development-L1-Acinar Cells
Homo sapiens, Enrichr library Azimuth 2023

Set type: marker genes of a cell type
Resource: https://azimuth.hubmapconsortium.org/

Genes (9):
- SYCN (syncollin)
- CTRB2 (chymotrypsinogen B2)
- SPINK1 (serine peptidase inhibitor Kazal type 1)
- CLPS (colipase)
- DLK1 (delta like non-canonical Notch ligand 1)
- GP2 (glycoprotein 2)
- CPA2 (carboxypeptidase A2)
- CPA1 (carboxypeptidase A1)
- CTRB1 (chymotrypsinogen B1)
